positive regulation of ATP-dependent activity
Mus musculus, Gene Ontology annotations

Any process that activates or increases the rate of an ATP-dependent activity.

Identifier: GO:0032781
Synonyms: positive regulation of adenosinetriphosphatase activity; positive regulation of ATPase activity; up regulation of ATPase activity; up-regulation of ATPase activity; upregulation of ATPase activity
Parent terms: is a regulation of ATP-dependent activity; is a positive regulation of molecular function
Child terms with annotated genes: positive regulation of helicase activity (2); positive regulation of ATPase-coupled calcium transmembrane transporter activity (4); positive regulation of P-type sodium:potassium-exchanging transporter activity (1); positive regulation of calcium-dependent ATPase activity (1); positive regulation of DNA topoisomerase (ATP-hydrolyzing) activity (3)
Aspect: biological process
Evidence codes: IDA direct assay; IMP mutant phenotype; ISO sequence orthology; ISS sequence or structural similarity

Genes annotated directly (2):
- Zc3hav1 (zinc finger CCCH type, antiviral 1): acts upstream of or within, ISO PMID:21102435
- Casr (calcium-sensing receptor): acts upstream of or within, IDA (positively regulates ATP-dependent activity) PMID:17823248; IMP (positively regulates ATP-dependent activity) PMID:17823248

Genes annotated directly: involved in, ISO (8):
- Fgf10 (fibroblast growth factor 10)
- Ahsa1 (AHA1, activator of heat shock protein ATPase 1)
- Chtop (chromatin target of PRMT1)
- Tpm1 (tropomyosin 1, alpha)
- Napa (N-ethylmaleimide sensitive fusion protein attachment protein alpha)
- Dnajb11 (DnaJ heat shock protein family (Hsp40) member B11)
- Dnajc9 (DnaJ heat shock protein family (Hsp40) member C9)
- Adrb2 (adrenergic receptor, beta 2)

Genes annotated directly: involved in, ISS; ISO (6):
Dnajc24, Tor1aip1, Tor1aip2, Rgn, Tnnt2, Dnajb2

Further genes annotated to more specific terms (9):
Vmp1 Strit1 Setmar Tnnt3 Ssbp1 Hnrnpu Plscr1 Dnm2 Atp2a1
